Organism: Macaca mulatta
Source: Gene Ontology annotations
Aspect: biological process
Evidence codes: IEA electronic annotation

Genes annotated directly (1):
- EFNA1 (ephrin A1): involved in, IEA

GO term: endocardial cushion to mesenchymal transition involved in heart valve formation
A transition where an endocardial cushion cell loses apical/basolateral polarity, severs intercellular adhesive junctions, degrades basement membrane components and becomes a migratory mesenchymal cell that will contribute to the formation of a cardiac valve.
Identifier: GO:0003199
Synonyms: endocardial cushion to mesenchymal transition involved in valve formation
Parent terms: is a endocardial cushion to mesenchymal transition; part of heart valve formation
